Organism: Saccharomyces cerevisiae S288C
Source: Gene Ontology annotations
Aspect: biological process
Evidence codes: IGI genetic interaction; IMP mutant phenotype

Genes annotated directly (2):
- GIT1 (Git1p): involved in, IGI with PHO91 PMID:20133652; IMP PMID:20133652
- PHO91 (Pho91p): involved in, IGI with GIT1 PMID:20133652; IMP PMID:20133652

GO term: glycerol-3-phosphate transmembrane transport
The process in which glycerol-3-phosphate is transported across a membrane. Glycerol-3-phosphate is a phosphoric monoester of glycerol.
Identifier: GO:0015794
Parent terms: is a organophosphate ester transport; is a transmembrane transport; is a carbohydrate derivative transport
